Organism: Homo sapiens
Source: TFLink, small- and large-scale evidence (part 2 of 4)

Targets, continued:
EHMT1, GEM, RPL13, CDH24, LAMB1, ARMC3, C8A, BCL6, CREB3L1, SOX9, ITPRIPL1, SSMEM1, PEX39, G3BP2, FAM110B, TTPAL, WASF3, MAPK8IP2, RBKS, PARVG, TTC31, AKR1B1, GTPBP2, PMVK, HECA,
FOXJ3, BEX3, AHCY, PCOLCE2, GPR15, UCKL1, BTAF1, FBN1, JAM2, SFXN3, LURAP1L, DPPA4, WDR5, LRIF1, PRSS22, SLC25A29, ABHD13, BZW2, MTFP1, PUM1, CALU, SCN1A, NT5E, HARS1, PDE8A,
ASF1B, NAGPA, TPRG1L, PRRG4, LAPTM5, RCN2, HUNK, MVB12B, KRT80, IFT56, SBK3, SLC2A4, NIPSNAP1, CEBPD, MAP2K4, ARL5A, C10orf67, SOWAHD, OSR1, GBP5, HGSNAT, GPSM1, GABPB1, SURF4, PGBD2,
HSD11B2, MKLN1, PPIL3, IFT38, SOX7, ATP6V1C2, HADHA, APIP, METTL5, ITGA9, DCAF8, GUCD1, P4HA2, METTL17, AOX1, MCM8, HBB, AKAP1, TAF1D, PPP2R2A, HAAO, KIF1A, TEX44, NELFB, IZUMO4,
SCAPER, GYG1, PTGDR, SH3BP2, KLHL17, CYP26B1, CYCS, SNX27, SPG11, IGBP1, NLK, GPT, MYOF, GOLGB1, PAXIP1, TMEM25, SYTL1, BORCS7, PCSK2, TXNRD3, EPHB3, HABP4, ZBTB8B, PDIA5, EMC10,
SC5D, WNK2, ZNF224, UBE2V2, IFT172, ASCL5, CASP9, C3orf86P, SULT2A1, ZNF793, ANKRD2, WDFY2, H1-1, EML1, C3orf49, TMEFF2, FAM161B, NCAPH2, HNF4G, KNTC1, TUT1, CTDSPL, KCNK12, SOX21, IL2RB,
CARHSP1, UBE3A, MSRB2, NFKBID, VRK3, IVL, METTL14, PLXNA3, ARL8B, FBXW5, FNIP2, DPY19L4, ZMYM2, CCND2, SECTM1, SYNE4, GRIA3, SEMA3D, NCLN, C2CD4A, TMEM123, CDIN1, DTWD1, RAI14, ZFHX4,
ASDURF, H2BC5, ZNF625-ZNF20, IGKJ4, FSCN1, ETFRF1, RNF26, TUBGCP6, EFNA1, LRRC34, EID1, RASEF, YWHAG, ARHGAP1, PCDHGA11, SIRPB1, CD99L2, HERC1, VWA3A, DCAF16, CILP2, MAP4K1, IGLV2-18, BRD8, PLTP,
RESF1, DCAF7, AFG1L, PPFIBP2, ZNF34, ARID3A, NFKBIB, FIG4, ANP32E, KIAA2013, CHMP2B, ZFP90, KMT5C, KLHDC9, IFNAR2, KLHDC8B, COL16A1, GNG12, PANX1, PHF6, IGSF9, RNF41, COXFA4L2, RIN2, MAN2B1,
BCL3, GTF2H3, COX6A1, ZNF516, NT5DC3, CFAP418, PARP10, IFRD2, ATP4A, SESN2, EIF2A, RABIF, EXT2, RNF181, TOMM22, CDC42, RPS27L, PERCC1, SIRT4, IGFBP6, RTL8B, CNTNAP2, NIPAL3, DECR2, TSC22D3,
TRUB2, HPX, NAA15, HMGN1, LYSMD3, ZFP62, H2BC14, UROD, VPS29, EXOC5, USH1C, CRISPLD1, CCDC33, ASPHD1, PDE11A, IL21R, PTPRD, EID3, TDRKH, PLAG1, NUDT11, HYI, TRIAP1, SLIT1, TERB2,
ARG2, ARHGAP26, ZNF438, OVCA2, ZSWIM2, CPSF4, TAF5, ARHGAP20, UPF1, ZAP70, PRR7, ZBED6, KCNS1, SDC3, SCN4B, C5orf15, RBSN, PELI3, DOLK, KMT5A, XK, CHRNA1, INPP5K, NKD1, RRAGC,
RABGGTA, HDHD3, MBNL1, EIF4EBP2, VMAC, DTX3L, SBNO2, THG1L, EMC8, GNAS, TMEM121B, MINK1, TRAJ52, SOST, KIAA1549, SNAPC1, ZNF625, REEP3, SOX11, IGLL1, PRDM14, FAM111B, BICRAL, ALPL, DDRGK1,
MCPH1, WDR45, ST6GAL1, COG3, TINAGL1, SNX14, CNOT11, CREB3L3, PRKCI, MSX2, PRKAA1, ETDC, ZNF814, TBC1D12, SIL1, SLC2A4RG, ALDH1L1, ARHGEF10L, LXN, TEX12, GAL3ST2, EBF4, SERPINB8, NRBF2, CFAP97D1,
IGLJ5, BHLHA15, UBA52, PPP2R5B, NCR3LG1, SAPCD2, NANS, INCA1, RFK, SLC75A1, DNAAF2, SYN2, CELSR3, PRDM11, STARD10, SYAP1, METRN, NEUROG3, CALM3, KCNK5, ENTPD5, DOCK8, ZNF525, MMP26, ZNF532,
RAB40B, CPEB4, SEMA3B, ANKRD9, IGKV3-11, PTPRH, SCGB2A1, SART3, PLEKHB2, APTX, VSTM2L, MCUR1, STIMATE-MUSTN1, INSIG2, STX1A, MAGEE1, NCEH1, EGFR, NXPH3, VSIG8, ELMO1, DNAH12, RBM28, SNRPN, MAP3K21,
LRRTM1, KIAA1549L, TIMP1, RARA, SUPV3L1, BMP8A, SPTLC3, KCND1, SH3PXD2B, CRK, ADAMTS5, SMPD2, MAD2L1, SOX12, USP4, BCAS3, PHTF1, RAB7B, B3GNT4, TP73, ERI3, CLU, KANTR, DRG2, GAN,
CLUL1, CRY2, NUDT13, SLK, SH2D4A, PIGZ, ZNF234, VPS4B, FCRL4, PHGR1, B4GALT7, MCEE, METTL27, BBS12, SLC36A2, BLOC1S5, CSAD, TRAJ27, OPTC, PRKCD, MINAR1, CAPN5, GAK, ALDH4A1, MVK,
DAZAP2, ESR2, NGFR, MARCHF10, SIX5, COMMD7, TRIM61, POGLUT2, SPR, THSD7B, SHKBP1, ULBP2, TRIB2, SPSB1, KLF4, SERPINA9, SERPINE2, RMI1, SELENOK, IGFLR1, HTRA2, ZNF48, ZNF560, TRMT11, SLC7A8,
STN1, LCMT1, GCDH, TSTD2, DLGAP5, TGFBRAP1, NR6A1, CCDC85B, TSPO, PRDX2, FAT4, H1-3, EPHA7, CES4A, FAM114A2, COA6, ZFP36, DHX40, BCCIP, CH25H, CHN2, KIAA1671, MADD, HEATR1, ZFAND4,
OPN3, VAMP8, UBR1, PARP1, WNT5B, PLEKHF2, ACSM4, SNTN, TACC3, TTC13, KCNH3, COA3, ZNF714, SYT14, WDR87, GNPAT, CCDC97, SLFN11, MUC5B, DEDD, KNSTRN, CHMP5, MFAP2, UBE3C, TWF1,
FZD1, IGF2R, TPRKB, BNIP3L, SH3BP5, ZNF672, BCDIN3D, USP35, SEC31B, NRAP, PPP1R12C, ZNF709, S100A11, EIF1, ZNF480, COG4, IER5, NECAP2, BTN3A1, ULBP1, ETV5, TMEM210, SKAP1, NFASC, NDUFB7,
MARK1, TUFT1, ZNF30, BRAF, GMEB2, PAX5, MISO1, IQGAP2, SGSM3, SPI1, EFR3B, ZDHHC7, IL27RA, HOXA11, KLHL26, DSP, PPM1L, NONO, ABLIM2, SOHLH2, MPI, ICAM4, CLEC12A, RPL18, KCTD15,
FRMD3, LRRC52, PCCB, SUV39H2, ZNF700, TTC16, LBR, FAAP20, LINC03042, RNF168, ACVRL1, GUCY2D, CHD6, ARMC6, CCRL2, SMC1B, HEMK2, USP46, YJU2, OSGEPL1, OIP5, LRP5L, C18orf32, SLC9D1, LIMD2,
SMIM10L1, DCTPP1, COA5, ATP5F1E, ZCCHC4, CCDC184, INSM1, CERK, GMFB, TMED5, BLOC1S3, TRAJ34, ALKBH1, ZNF214, CIAO2B, CREB1, RAB39A, METTL22, SLC5A6, P2RX4, EPHA3, ZNF835, TNRC6C, CEP15, TMEM120A,
IRF6, CCN5, GAB2, MARVELD3, AFMID, DIAPH3, CPSF7, YTHDF3, ALMS1, SDHAF1, UTP15, DGKI, BBOF1, NTNG1, ZC3HAV1L, CCDC42, L3MBTL1, MAPRE1, SPECC1L, RTN4IP1, OTUD1, TLR1, GYS1, SLC35A4, CLEC12B,
LSM5, DPH3, ZNF18, CTH, ZFAND1, MLLT3, PKP2, SPOCD1, POU2AF3, SCUBE3, RPS12, HEG1, SLC38A10, TNFRSF10D, ZNF570, ADAMTSL4, IFT52, TMEM184B, TANK, BAIAP3, PPIL2, DNAI1, PUS10, CLDN9, FANCE,
PDE1B, CPQ, SCAI, PLPP3, ZFP37, RNF25, EIF1AX, ELP6, TPST2, TMEM248, UNC13B, ATXN7, RAB36, TK2, CACNA2D1, CLDN15, FCN1, SPCS3, B3GNT7, HTR7, BCL9L, RAB5C, C2CD5, PID1, SPARC,
CRACDL, SDK2, C1QTNF6, IGSF10, RNF169, CYB5B, CD1C, DDX50, SRARP, MDGA1, ARID4B, VIT, UTS2B, KXD1, TMEM41B, CSHL1, DNASE1L2, SMIM14, BBS1, TMEM198, GDI1, PSME2, RALGAPB, ZNF528, AKAP11,
ARMH3, MSMO1, KCNJ6, LIN37, DUT, CELF1, LPIN3, CMPK2, CD247, ZNF75A, TMEM68, UBLCP1, TXNDC5, NME6, ZC3H18, FAM135A, TP53, PAGR1, GLIPR1, RTL8A, DNAJB5, CALCB, EMC2, PECAM1, KLF16,
SEC24C, TPCN1, SV2A, VRTN, MRPS33, MEF2B, TMPRSS13, PIN4, NXPH1, TRIM59, ILK, FNDC3B, PIM3, SLC46A2, LIMS1, ZFYVE9, DYNC2I1, RAD21L1, LFNG, COG5, ZNF627, CCDC24, NQO1, FAM117A, TOM1L2,
HIGD1A, DDX46, JAKMIP2, SYTL4, CHRNA3, RABEP1, WASHC2A, GRIPAP1, F2RL1, ACTR10, CHML, ECSIT, LHPP, ATP5MF, AADAC, GATB, RASL10B, MCAT, HPDL, RECQL4, DMTN, RAP1GDS1, GIMD1, SPATA24, SLC2A13,
HNRNPM, PTCH1, FOXQ1, CCDC163, GGCX, SDAD1, CFAP69, ZPR1, ATP8A2, POGLUT3, ZXDC, ELF1, MIA3, MMUT, RNF43, QDPR, EXOC3L1, NMB, AGPS, ACTN3, FBXO7, RABGEF1, B3GNT9, STOM, CCDC194,
SNIP1, MGAT5B, ERLN, TMEM70, CDK5RAP2, TSPYL2, RHOC, PODNL1, PPM1D, ATP5F1C, RNASET2, DAO, VWC2L, MRPL43, ADGRG6, FEM1C, UBA5, MED9, SPATA20, OBSL1, SPRYD7, EDRF1, MOB1A, DAD1, TPRA1,
RNF114, GPATCH2L, JADE1, AIPL1, ITM2A, METTL13, PINX1, DOK2, FZR1, BECN1, CADPS2, ADGRF2P, HAVCR2, SCARB2, HSD17B11, ZNF705A, NPDC1, SERP1, EIF4E, SPACA5, ATF1, OMA1, SYNGR1, POP1, PAX1,
SLC25A25, GDF11, MRM3, IGLJ3, CXCL3, PWP1, CLCN2, R3HDM4, PCP4L1, ZNF239, NABP2, ZNF608, CCDC7, DNAJB4, ZNF433, RPS24, GREP1, ICMT, NKAP, KCTD21, PAICS, PITPNA, GABPA, CCNI, CCSAP,
RAB19, EED, FRZB, TMEM134, HACD3, LITAFD, ALDH2, RETREG1, PDS5B, RMI2, RENBP, TRPM3, TGIF2-RAB5IF, BOP1, ELOVL3, CMPK1, MYL6, SPIDR, TM4SF18, PPP2R3C, ZFP28, PDGFC, CCDC142, TMEM245, NEBL,
LBP, NPY5R, DIPK1A, MFGE8, LRP1B, UBXN10, SLC48A1, C2orf76, ARMH4, HNRNPF, TBXA2R, IL5, PIK3R2, PEX2, NME9, ARL4D, KRT18, DRC1, UGT1A6, ZNF667, RBM14, CHRNA5, ACTA2, MARCHF8, ABCA10,
NUDT16, CHST14, GINM1, SETD3, PPP1R3D, KDM3B, AVPI1, GEMIN8, PRKCE, ORAI3, FBXO34, SGMS2, ZNF852, URB2, TIMM9, GREB1L, HSPBP1, ZBTB2, SYS1, VCPIP1, CLHC1, HSPA8, STK26, POFUT3, HTATIP2,
LRP6, JUP, UPP2, CHPF, HMGB2, TRAV17, TRIP10, ISL1, ENTPD4, HDGFL1, DPH1, ZNF747, KIAA0232, MARCHF4, FAM219A, ATP9A, ZNF547, EFNA4, HGH1, MAPK14, OMD, PTAR1, C1orf74, PCYT1A, C17orf113,
PMAIP1, TRIM11, SP7, AKR1C2, ITPRIP, TMEM43, NDRG1, AK4, RTN4RL1, SOX5, FUT6, CCT6A, MCU, CCDC107, MTDH, ITGA1, CD6, NFYA, NIP7, ASB6, CALM2, CENPV, ZNF600, TOR2A, EVC,
UBXN6, NFE2L3, GNG3, NRP1, LIF, LMBR1L, CACYBP, CIMAP3, RIPK2, ECT2, DSCC1, SIK3, DDX3X, ACADS, MGAT4B, PHACTR2, OAT, DNAJC4, LPXN, LETM2, LAT, VWA3B, AHSA2P, FGR, ZNF784,
GAS2L3, GALNS, SCN9A, SLC9B1, RNF130, PRELID3A, RAD51C, TECPR2, DAND5, GPAA1, PRKX, TTC9, PLEKHA3, MARCHF7, PIH1D2, LYPD5, HOXA7, FHIP1B, GOT1, INSYN1, PCDHB7, LZTFL1, MYOZ3, STMN3, RNF212B,
ANKRD44, GBP6, MMRN1, TRAJ39, ALOX5AP, ST6GALNAC1, SAMD5, RP9, SAMD4B, ADRA1D, SPATA2, EMC1, GRPEL2, LCAT, RPL23A, PDF, PON1, TBCD, PAH, TMEM266, C1orf116, ST6GALNAC4, DNM1L, RPL7, SMC4,
ZMYM4, POLR2K, RFX8, HEXB, TMPO, CRYGC, DDX55, SNW1, PEX12, TBX21, CACNA1C, TMEM87B, DDX41, GLI1, C16orf95, DYNLT4, GDAP1, MED13, PCTP, PTHLH, TRAM2, CCNF, SLC39A14, SNX32, GTPBP1,
DNAJC24, TMEM217, UBQLN4, PHKG2, EPHB2, DHTKD1, GUCY1A2, DEPDC1B, TMEM11, USP43, PHYKPL, NUFIP1, RCBTB1, GPR137C, SNX15, GORASP2, HRK, CD37, TXN, RARG, ESRP1, SAA1, B4GALT3, KSR1, OFD1,
THAP7, CREG1, LRRC8D, DERPC, HECTD2, SYTL3, WDFY1, C5orf63, SLC35D2, CACTIN, MAT2B, KEAP1, NAGA, MAP6D1, KLHL3, SPATA2L, SMARCD2, TRAJ2, ZBTB32, GRWD1, NRXN3, CYB561D1, CIAO2A, NR2F2, ZKSCAN8,
CFAP410, DOCK8-AS1, ACOT11, ZNF592, POMGNT2, GTF2H5, NTN1, GTF3C6, TRMT61A, SUSD2, CD93, DUSP28, SCYL3, KIF20B, RAB9A, VIRMA, ECE1, SCYGR10, GTPBP3, SLC7A6, WDR24, CDH22, MPP2, HYAL3, SAMD14,
OTOP3, HMGN5, FARS2, PNPLA7, RNF19A, MANBAL, EVI5L, NFATC2IP, GOLM2, ABCB10, MFAP5, DET1, GPATCH2, RNGTT, TES, CCNO, CITED2, FGF22, HNRNPUL1, FAM237B, NR0B2, PXDNL, STAU2, POLR3C, MLLT10,
DGKH, FXYD7, GNA15, DBNDD2, RTBDN, ZNF385B, ELMOD2, FIGN, VPS18, LRP3, MRPL39, SNX1, TLE1, HSD17B12, PACSIN3, IFT57, CGREF1, MGST2, DUSP5, C3, RTCA, ADCY8, MYO9B, RILPL2, TERT,
PDXK, ATP5PB, TBC1D24, BRD7, NHERF1, SLC25A38, DDX23, ZSWIM8, EEF1AKMT2, ANKRD49, KCTD9, LUZP2, TMEM258, CABYR, BCL2, EXOC2, NEUROD1, FRS2, CR1, LSM7, DEMA1, CCDC120, MOB1B, PLA2G3, ADAM11,
SPEN, VPS33B, FBXO42, TOE1, LAMP1, TRAJ28, TERF1, ST8SIA4, SLC39A1, C4orf46, TNFAIP6, CNOT6, KCNQ2, PER2, NDUFB6, RC3H1, ETNPPL, IGKV3-20, SACM1L, RNF31, PRSS12, LACTB2, DCDC2, OSTF1, NEK9,
SENP3-EIF4A1, INO80B, MRPL9, SP100, EHBP1, BLTP3B, CELF5, LRRC36, VIM, TOX2, MIF4GD, ARID5A, MRGPRX4, ZBTB7C, RCBTB2, NUP153, CLK1, ZNF28, PGBD1, SUOX, CNPY2, FOXD1, THSD8, NAF1, FAM193A,
LRRD1, SLC2A1, DLG1, PRKAR2B, SLC35G2, NOC4L, UBAP2L, PTGR1, TRIP4, INSYN2B, RHOD, KCTD10, BMI1, CAPS2, MTA2, CALCRL, ERCC3, ZBTB37, TSPAN19, POLR1C, CHRM3, TNFSF13, CCN1, PCLO, PPP1R15A,
AXIN1, HDGFL2, SLC22A4, CCDC90B, RFT1, SEC63, RAB26, ERCC4, LSS, WIZ, KIF5C, AKAP8, ESYT2, IGLV3-22, GDPD4, GPD1L, SMIM32, CD48, C1GALT1C1L, PHC2, BMF, SEC16A, DOCK1, COX20, GMIP,
ADAM23, DNAI7, SULT6B1, UBE2L5, PGS1, GPR173, KNOP1, TMEM216, CHIC2, RUNDC1, ZNF14, SHROOM2, EGR1, TIAM1, ZSCAN20, VEZT, DMTF1, STAP2, GPR37, PLRG1, FRK, NUP37, ERCC1, DUSP7, RBPJ,
TMEM131, NAE1, UXS1, TLR2, C16orf46, ATP7B, GPM6A, TMEM38A, SPAG9, GM2A, ZNF440, TMT1A, TKT, ADAMTSL3, ZNF584, PIGH, DRC4, ZBED3, ARHGAP8, PPP1R3G, TWSG1, BHLHA9, BUD23, SCLT1, AASDH,
CAPN7, MON2, RIPOR2, HNRNPR, MTHFD1L, PLEKHG3, PGGT1B, C20orf141, ATP6V0E1, SPEF1, PIP5K1C, DARS1, IFNLR1, RAPGEF6, RNPEP, IGLV8-61, MAX, WWC3, CRLF3, BCAS4, GRK6, CCDC157, RHEBL1, CEP57, EBNA1BP2,
NXT1, CTPS1, ISG15, EEF2K, CPM, NUDCD3, SENP7, CLEC17A, ZNF35, RRM2, CD52, TCP1, PRPF40A, ZFP3, CCNJL, SMIM10L2A, ELP2, USP5, TRIM6-TRIM34, P2RY12, OSGIN2, HDAC8, SETD9, GRSF1, CDC23,
ABCA5, USP51, SNRNP48, CCDC124, GPRC5A, MTMR8, BPNT2, FHIP1A, PTPRN, IRGQ, SKIC3, CCR1, ZNF782, TST, ZFAT, SLC45A4, LHB, FAM3D, GOLGA7B, SEC16B, THUMPD3, FAM174B, NUCKS1, ASCC2, E2F4,
PPP3CA, RACGAP1, CKLF, STARD6, RPGR, TRNP1, MSANTD3, TYSND1, TSPAN13, DLGAP3, LY96, UNC5CL, TMEM106A, ETAA1, PPP1R26, PBX4, RELT, C14orf119, CDCA8, TIGD2, PPARD, FAM133B, MORC3, SAP30L, KLRF2,
PHACTR4, HNF4A, TCF12, COA4, ADCY9, ZNF467, SLC26A5, BRINP1, TRPC1, SLC26A7, ZNF134, TMEM237, SLFN12, CCDC137, STX4, NOP14, GFRA1, GOLGA8A, EXOSC6, CISD2, SIDT1, RSL24D1, CBX7, NEDD4L, PTGIS,
TKTL2, HTR6, SMIM20, NME3, DNAJA2, CCNP, ST13, PAOX, CIZ1, KCNN4, TCF7, EPB41L4B, TMEM222, HRCT1, BCAP31, METTL1, TRMT13, NOL7, TUNAR, SLFN12L, GOSR1, SIN3B, TOR4A, GK5, C11orf71,
PPIC, TNNC2, HIVEP3, CDH2, TSLIG3B, ARHGAP21, TDRD7, OBSCN-AS1, MOSPD3, ZSCAN16, KIF26B, VIL1, PRLR, MAP3K6, GGH, RANBP17, EP400, PHC3, TMEM169, COCH, ZNF428, CLK4, RBM20, DHCR24, TIMM10B,
MESP1, TPPP, STXBP6, PRRT1B, SLC39A2, AUNIP, WDR11, KLRK1, CAPZA1, HRH1, NANOS3, SYN3, NOAZFP, EIF3K, WSB2, SLC33A1, ZC3H4, PAK6, TMSB15A, SUN1, KCNK13, PRRT4, TCAP, MED26, CD96,
CCDC40, SPA17, NUCB1, ZNF880, BLTP2, SERPINA7, CHMP4C, PCDHGA1, ZNF354B, ZNF75D, SMIM3, IFTAP, PLCB2, SNRNP25, REDIC1, ATP5MG, CCDC61, PINK1, GYPC, KCND3, FAM24B, NKX2-2, CEBPE, B4GALNT1, MRPL28,
ZNF763, MMP25, MYD88, GH1, NXF1, SECISBP2L, MACO1, XKR4, CHCT1, GNAI3, KMT2B, PEPD, PRPF40B, DNAJC14, QSER1, BIRC5, GCLM, LRRC41, BCAT2, ZNF775, CFAP45, ART5, EIF4EBP3, IER5L, PACS1,
PTPRZ1, NUP155, ERF, RMP64, DPP9, ZHX1-C8orf76, FBF1, FCRL6, ERH, STARD7, MINDY4, TMED3, ESYT1, SLC37A2, MRPL24, KLHL36, USP44, SLC14A2, SLC7A1, CMC1, EEF1A1, CHRAC1, ABCA3, TCEA3, TMEM183A,
PEX7, STUM, SIX4, HEMK1, ARHGAP6, BMP3, DIP2C, HLF, TRGV9, CYBB, RBBP5, CNTLN, THAP2, PRAF2, TMEM109, TRIM9, STX11, MAN2A1, MGAT1, IGDCC3, USP34, RPL14, RPS5, RHPN1, EIF2B4,
MMGT1, PRMT2, LYL1, PLA2G7, NEK1, ATP13A4, SPACA9, NF1, PARP6, GTSF1, RAI2, DPY30, IQCN, KANK2, MRM2, KIF27, FBH1, COL7A1, KCNB1, RNF24, TYMP, TIGAR, VRK2, TRIM44, UBL3,
RTEL1-TNFRSF6B, MED31, MTG1, ARHGDIB, SERBP1, TSNAX, IGLV4-3, SSTR3, PLGRKT, ACACB, APCDD1L, CA2, PABPC4, RPL41, SMAP1, MEGF9, DTNA, EFHD2, ANXA11, EBF2, ACOT8, DDA1, PTGER1, NDUFA1, H1-10,
PRKACB, CHFR, ADSS2, PHKA2, CD1A, MRPL52, STUB1, DOK5, EVL, TM2D3, FBXO6, HSPB9, GORASP1, NEDD8, PHYHD1, METTL8, CNBD2, DPP4, CNPPD1, MRPL33, GFRA2, BORCS7-ASMT, RPL11, HBP1, ACER1,
CYTH1, UTP6, RPS3A, DPM1, ADD2, SLC60A2, MEX3B, ENKD1, PDCD6, CD109, DENND6A, KCNAB3, ZNF354A, ENPP4, PLXNB2, PAPSS1, TTC12, PRAC1, NANP, ARVCF, NPIPB2, GNPDA2, GRPEL1, HOXD9, GRM8,
PERP, ZER1, PGCKA1, LRBA, ZIC3, EXOC6B, TMPRSS11D, MAPK3, POLI, TNS2, ERAL1, B3GALNT2, ABTB3, LONRF1, CHAF1B, MYOZ2, DRC9, RGS9BP, UGT1A5, ALDH6A1, EEFSEC, PSMB7, KAT7, CACNB1, MAML3,
BMP7, FBXO10, NNAT, YIPF7, KYAT1, CFAP68, TJP3, MMP24OS, EVI2A, KRIT1, CLDN2, SLC27A2, PPP2R1B, CCNC, TPST1, GALNT12, ANXA9, WDR53, CDS2, KRTAP10-2, TCAF1, TMT1B, LYSMD2, MMP14, SLC9A8,
GCH1, JSRP1, CEP192, PRAG1, CRISPLD2, C5orf52, RAD23A, CCPG1, EFHC2, ISG20, C11orf96, SV2C, CLN3, GHDC, C4orf51, NUP50, LCE1C, PCOLCE, NBPF3, AMPH, PCDH8, RPL35, CTNNBL1, KDM1A, TRAV18,
SNX21, TARBP2, RAG2, DZIP3, RUFY4, BCO1, COMMD3-BMI1, CCNB2, TCF24, C22orf23, PRIM2, METAP1, FHIP2A, F2RL3, FAM234B, CDKN2B, TADA3, SMPD1, ACAP1, KDM5D, GRXCR2, EEIG2, TSLIG1, SPDEF, ZSWIM3,
C4orf36, POLDIP2, TRAF2, RSPH14, ADAM12, SAT1, TRMT10C, EVC2, GPNMB, SYT11, SPAG4, STEAP3, ACTL6A, NUP54, PPP1R7, CASP1, KLRC1, GDF6, PRR18, ALCAM, STKLD1, KDM8, ITIH6, PSMB4, CTSG,
UTP23, YOD1, SLC25A34, ZNF423, CD74, YWHAB, CLDN24, UNG, KIAA1614, ATP7A, CD55, TRIOBP, TEN1, CCNA1, CCDC146, ZNF304, KCNQ3, CARD17P, OR5K4, ANKLE1, USP8, BLTP1, WIPI1, PPRC1, PKMYT1,
GRM3, PRR15L, PHF2, ASRGL1, SLC35B4, PCMTD1, SOCS1, GDE1, SPTSSB, NMT2, QSOX1, CCT4, LRRC9, SLC20A1, DNAJB9, GTF3C2, GJD3, SAXO2, NRSN2, TLR5, CCDC25, UBE2R2, MPZL2, HJV, KIAA0586,
MAMSTR, BNC1, NUCB2, HNRNPH3, CIDEC, WDR4, WDR38, CCDC22, ERO1B, TMEM38B, TMEM74B, QTRT2, CFAP57, OTUD4, PPP1CC, AOC1, BEAN1, TESK1, TUBG1, ATP6V1H, PPP1R21, C19orf12, SFPQ, PKNOX2, UQCR10,
HIF1A, NRIP1, CYBA, CCNB1IP1, SAMD9, ELK1, COL19A1, COX6C, B9D2, LANCL2, KPNA7, DUS3L, ENDOD1, RAB18, MYO3A, ZNF470, CFAP43, FANCD2OS, MDM4, ALG8, NUSAP1, TGFBI, ROCK2, MYO1G, FAM227B,
LARS1, CISH, ZCCHC14, HACE1, AP1S2, TOP2B, SELENOT, CHIC1, UGT2B17, TIMM17B, SLC2A14, KCNC3, YDJC, SESN3, POC1A, COIL, MAPK12, ANKRD6, PATZ1, CCNB1, KIF3B, KLF2, ZNF616, BATF3, LCE3A,
CHTF8, GABARAPL1, MCL1, PJVK, HAGHL, ANKRD45, SEMA4G, ABHD14A-ACY1, RAD51B, ELAC1, TBKBP1, MRPL18, CINP, BRD10, TXNRD2, LRRC58, MTRF1, TNFRSF13B, HRH2, FKBP14, CTBP2, DYRK1B, SMG5, C8orf34, IFT54,
SLC29A2, CHST2, CNR1, MINDY4B, C1QA, CREBBP, HAUS3, SGTA, ZNF670-ZNF695, SNX6, TCOF1, KRCC1, ACTR5, FAXDC2, APOL1, RAB31, IGLV3-25, RIOK2, EEIG1, ABCD3, FAM193B, CLCN3, H2AC18, STON2, YAF2,
MTUS2, KHDRBS3, ZNF16, TLE6, PARD6A, EPHA5, ENOX2, HPCAL4, FAT1, IFITM3, H2AC4, ATF7, NOTCH1, GCA, CCSER1, ACO2, BARD1, CCDC15, ANGEL2, TAF1C, CSF1R, PCNX3, TMEM185B, C9orf85, FUT4,
MYG1, PALS2, KLHL23, ZNF865, PLIN3, TLNRD1, MAP2K6, NR2C1, PSMC5, TRAT1, U2AF2, USP40, TAX1BP1, PPIP5K2, TMEM121, NQO2, SNX13, TIPIN, BRIX1, ZNF681, CDC27, IQSEC2, DGKE, NLGN1, HES6,
SLC16A11, RGS1, MRPL58, AAMDC, MTA1, TATDN1, ST6GALNAC6, RCOR2, TRAPPC4, KLHL22, IL23A, BOD1, TGFB1, NTN4, KCNN1, SH3RF1, CHD7, RTL3, RHOB, NCMAP, PYGO1, TRAPPC11, RMND5B, RGS2, FAM241B,
CEPT1, COPZ2, GSPT2, CTTN, RNPS1, PES1, LOC100505841, TUBA1C, KLHL21, RPS7, SLC68A1, CCDC3, GALNT6, MYB, CDCA3, RNF113A, RFXAP, NOXA1, COX5A, DENR, ARHGAP42, ZNF607, RAB7A, ZNF787, PLAAT4,
TMCC2, ITPR3, ZBED8L, BEST3, NUF2, THOC7, JCHAIN, SLC25A13, TRIM22, CCT5, SCPEP1, CROT, SUSD3, ZMAT4, CBARP, RFX4, DCAF1, SRPX2, DKK1, GPD1, PSMC3, CCDC69, SIM1, RTL6, FMO4,
PRSS50, C6orf62, ARHGEF37, CCP110, MFSD8, CACFD1, TRAV23DV6, BRD3, NDUFAF7, TXNIP, MGST3, MGA, GUCY2C, ABHD8, C2orf68, GPKOW, MSX1, ORC1, ADAM22, TCAIM, DGKQ, AXDND1, DMAC2L, ARL3, OLFML2A,
HAL, RNASEL, COQ8B, ZNF141, CTNNAL1, TSHZ2, GINS4, ZNF638, CHMP1A, SPRR2A, FAM168B, LRRC73, MRGPRE, ZNF654, HNRNPC, NNMT, KPNA2, TCP11L2, SPACA3, MBD3L1, KDM5B, RPL18A, NECTIN2, LRRC40, CEACAM5,
APOL6, C11orf68, MRPS9, QKI, NAA16, COL13A1, KMO, CALHM2, KCNB2, OXCT1, REC8, ZCRB1, CENPP, MISFA, KIF5B, MCM3, CRIPAK, E2F3, XYLT2, IL40, SPOPL, ZNF568, MCTP1, PANO1, PCBP3,
DACH2, ZCWPW2, RTCB, CPD, ZFP30, RBM12, RSPH4A, DIO1, MRPL49, CEBPZ, RBM27, CBX6, PGLS, NUP210L, VEGFD, SFT2D2, RPAP3, SRSF2, DEPDC5, NR4A3, RPS8, SAMM50, CALM1, TMEM150C, PLCL1,
MRPL15, WDR7, SMC3, FOXG1, CPXM1, CDC40, STARD13, CNOT4, MED6, CRTC3, PLAGL2, CCDC89, NUDT19, MAT2A, PKIB, GRIP2, SYTL2, RPL26, IFNL4, MCOLN1, NICOL1, TBC1D30, EDEM1, VPS26A, TEP1,
ENTPD3, CLDN7, SNRNP70, SRSF8, RBM10, TANGO2, RIC8A, IER2, CD1E, FOXH1, WDR37, SMKR1, PI4K2A, LDHD, TM7SF2, ANGPTL2, MPLKIP, CFAP141, ZNF174, AGFG1, PNRC1, CNTNAP1, SLCO4A1, BEND6, RNF11,
AGPAT5, EDEM3, TMED7, ISLR2, SLC26A4, AK7, DHX58, CSMD2, OVOL2, SLC35B2, GAL3ST4, DTX3, USP7, JADE3, ADCY7, CSNK1A1, ESRP2, PDHA1, LYPLAL1, VDAC3, MANBA, IP6K1, CASP7, DNAI3, RPL15,
ZNF549, NUDT4B, ARHGAP32, RPSA, CPNE7, FKTN, MAG, ATP1B3, UBR3, SGMS1, RFX1, CCDC87, DDIT3, PPP1R3E, ZMIZ1, MBTPS2, KHDC4, MACROD2, KCNE2, RABL3, PAK1IP1, LEMD2, LOX, TRGJP, ARF1,
FHDC1, KDSR, POP5, DBF4, RHBDL3, DNER, FGL2, KMT2D, ELOA, ARNT, ANK3, CUL2, HSPG2, HCCS, TNFSF9, PSAP, TMOD2, OAS1, PCDH15, FCMR, ZSCAN21, LNPEP, AP1M2, CAPN6, BMAL2,
TSHZ1, MAST2, TRAJ59, OMP, ARL2, LGR4, EMP1, MACIR, GALNT18, PPP1R15B, GLRA1, ERGIC2, RPS6KA3, ZNF91, AK1, INTS13, PTGES3, MATN3, MAPK6, PTPN3, HDAC10, PGM2L1, DOCK11, ATRX, NOL4L,
ELL3, SRSF1, PLIN5, PUDP, LSM3, CLIC4, FUBP1, ANXA6, ELF2, HAPLN1, UTP25, PRCC, RWDD3, WDR44, CHD1L, TCIRG1, ADRA1B, RAB32, COQ10A, PPP1R3B, IPO5, GEMIN5, CDK17, ARHGEF3, FASN,
BTBD3, NKIRAS1, CASKIN2, CLSTN1, DGUOK, KHDC1, ILKAP, C1orf159, CPPED1, MMS19, PNRC2, ABCE1, LDB1, ZDHHC9, LGALSL, TRAPPC2B, ZNF432, RLIM, ECPAS, MRPS31, NRIP3, ZNF414, HDDC2, INHBA, ZNF281,
MBTD1, COBLL1, MBIP, TOR1AIP1, POP7, LINC02961, NUDT15, EMILIN1, ST7, DLEU1, MRPL11, BKGD, ZNF83, C3orf36, TFPI, MAP3K1, C3orf52, CYTIP, TRNAU1AP, SMAD2, SAR1B, JOSD2, IL12A, PLAC1, IGSF3,
SLC12A2, FAM219B, CPSF4L, MAP9, CYP2E1, GPR78, FAM13A, MYO5A, COPS9, CAMK2G, PI4K2B, ING4, EBAG9, PPP1R1C, RLN1, CIB1, ASTL, LPAR2, ATF6, BANF1, ADPRM, IQCB1, BNIPL, HAGH, PTPN13,
KLHDC1, ELOF1, FBXL3, EMX2, TMEM63B, MIOX, STPG2, PIK3CB, SLC39A8, SLC35F3, CCNH, ZSWIM9, GPA33, MAGOH, CDV3, SIRPA, NDUFV3, PPP1R12A, FEZF1, MTX3, SOCS2, CDIP1, KIF21A, PYGL, ATAD5,
CALD1, CUL3, EHHADH, ANAPC15, BARX1, SLC17A7, TLCD3A, RNASE4, MAPK8IP3, ZNF630, CENPU, MAP3K15, SLBP, SLC35B3, SLC7A3, SH3BP4, BACH2, ANKRD18A, REELD1, DUSP2, RNF215, LRRC59, ANKRD42, GIMAP2, RBFA,
CCDC68, TAGLN2, FOXRED1, TIPRL, SFT2D1, TM4SF4, DNAJC11, MRPL3, TMEM179B, ZNF236, RASGRF2, DNAAF8, DPP8, TPP1, NUP107, LRRC42, ZNF300, CENPI, FNBP1, OLFM3, CCDC160, TDP2, NFIB, NRG4, GREM2,
ATP10D, EIF4B, INPP5J, TBATA, PTK2, NSUN3, SNAP47, DMRT1, PCIF1, LSM10, ZBTB44, IER3IP1, OPTN, UBE2D1, TMEM128, ADA, NDUFV2, TARS2, GLTP, RPL7L1, MRPL54, POLR1A, RAB27B, NME1, KLHL2,
TM9SF4, HOMER2, MEX3A, NOL10, RAB25, BMPR1A, CACNG5, CD3E, PLEKHH3, MYL12B, MAPDA, TRAJ6, PLCD4, MEDAG, FADD, TCTA, ZNF324B, FXYD5, HCFC2, MYO6, SPG7, SUGP1, TSPAN9, PPP2R3A, BCL11A,
CNTN5, TOB1, DNM1, CASC3, INTS15, ZNF77, SELL, MCTP2, CCDC148, ACVR2B, EAPP, JAK3, ZBED5, KCNJ5-AS1, NCALD, ERVW-1, CFAP58, RCN1, PSTK, PPP4R3C, TNKS, PPP1R8, TP53BP2, MFN1, CAMKMT,
ALK, SECISBP2, TEC, TAF7, SLC4A1AP, RTF1, DDO, ODAD3, PSMA1, CMTR2, C2orf15, TAF6L, ANGPT1, SLC25A37, TSC22D1, UBA2, SNRPD2, AMZ2, ANAPC11, MDS2, AACS, GABRE, RAB11FIP5, TAF10, ZC3H15,
PPIL1, LRRN4, SPAG1, DACT3, CTSS, NXF3, S100A16, DMPK, LIPA, MAEL, PROM2, ZZEF1, ZMYND19, SPTBN1, MED30, RPP40, ZNF561, RAB3A, ZNF337, BAP18, ZNF664, KIAA1143, APLN, TPRG1, FASTKD1,
LMNB2, ZNF680, COL3A1, ESYT3, SLC35E2A, OLFM2, ALDH16A1, ZCCHC10, THNSL1, MIMS2, ACTR3B, TMEM31, JAZF1, COMMD9, INHBB, CDK5RAP3, ANKZF1, TRAJ31, HTR1A, PPP1R36, DPYSL4, CYP11A1, INO80C, ZNF587B, DIP2A,
MIDN, PRICKLE2, NPL, RNF212, SPON2, SPIN3, FAM217B, BTF3, TOPORS, LIAS, KREMEN1, FLVCR1, FAM9C, RTN1, GRAMD2A, GPBP1, TXNDC12, CYP4F12, SH2B3, SUGCT, SLC25A33, PPP1R9B, USP19, HNRNPUL2, LAYN,
PITRM1, NTRK3, WDR82, SLITRK5, VILL, ALDH5A1, F2, VSNL1, STK33, IGSF22, GINS1, TENT4A, MARK2, ZNF227, SASH1, CFAP300, ARHGAP19, CYP4V2, HORMAD1, CUL7, LRRC72, TCF3, GSPT1, PRKCB, ATXN2,
REPS1, ARRDC2, H2BC11, ANKHD1-EIF4EBP3, PITX1, CHSY3, EYA4, CDC7, MPST, PRKN, CTNNA1, FAM220A, ALG10B, SYNJ2BP, ASXL2, MSI1, ABT1, ARIH2OS, ATF2, ALKBH3, TMBIM4, UCK2, RPS19, TMPRSS4, GIGYF2,
FHAD1, LAMC2, CLCF1, CBFA2T3, PPOX, RBBP7, AK5, DHPS, HPF1, IDE, HK2, DHX36, MYO18A, HOOK3, ZNF788P, FAM187A, TMEM231, NPR2, EGR4, VGLL3, IP6K3, BRMS1L, PTPRM, MMP15, CHERP,
ATG10, TSPYL1, VPS26B, TMEM106C, BLID, NOP53, IFT70A, GCHFR, GLUL, WDR76, CCDC8, APOBEC3D, WNT11, NETO2, TIMM13, ZNF404, LIPM, COL4A5, DORIP1, SKA3, WSCD2, SLC66A2, KANK3, MYCL, RNPEPL1,
ZSCAN12, TEX30, PLCB4, TTC24, LDHC, ETF1, SRP72, VMA21, FAM168A, TBC1D9, TMEFF1, ZNF37A, KCNK1, NPTXR, CHI3L1, FGB, METTL25B, KRT8, NIPAL2, MIEN1, MAP7D1, LRIG3, CFAP61, PPP1R37, MEOX1,
DGAT2L6, PDE7A, PTPRT, NAV3, RHCE, C12orf43, NFYB, TBPL2, GADL1, NSG2, RBL1, KIN, CXCR3, MBD6, LDHA, UMAD1, FAAH, NUTM1, PIEZO1, ZNF829, ZNF682, CFAP47, ZNF436, ZNF649, MICOS10,
MAP2K1, PAN2, NPPA, DENND6B, EMC6, PCDH7, CYB5A, AIRIM, TMOD3, OR3A2, XKR9, ALG14, FMO5, SULF1, DYNLT3, HCFC1, IL5RA, ZSCAN32, SH3BGR, NIBAN1, DCUN1D4, SON, RABEPK, ZNF143, PDGFA,
BAP1, MMP17, FAM162A, FAM43A, MRPL30, TNFRSF10A, TIMELESS, ABL1, MIB2, SRI, CCDC80, BCAM, CCDC169, PPARGC1B, PCDHB10, ZBED8, EPDR1, KCNK15, C4orf50, NDUFV1, ZNF282, ATXN7L1, ZNF878, C2orf92, SMG9,
CSNK2A1, KCNIP4, MAPK8, TCEANC2, HP, EEF1A2, SFTPA2, ADORA2A, SS18L1, ADAMTS2, SYPL1, DDX27, CLTA, TRMT1, FLNC, IGLJ2, MAFG, HOXD1, COL4A6, MED29, ESD, RHEX, LPIN2, RAMAC, CETN3,
RNF8, KIAA1958, PPP1R27, SFR1, GNB1, ASIC1, CYP4A11, PCNX1, MMP24, FADS2, RASGEF1C, RBMXL1, ARAP1, EXOSC2, ZBTB5, MORN3, ZNF335, GOLGA4, PTK2B, BCL2L12, RARS2, VANGL2, ETFA, EME2, GPBP1L1,
C16orf86, JUN, RIMBP2, IFI35, NEK7, BPHL, RINT1, TRAPPC5, SLC14A1, TRMT2B, IFIT5, SAV1, OSBP, NCOA1, TBC1D10C, MEFV, GGT6, C1orf210, RPL9, FAM131C, AIMP2, BRD1, IGKV4-1, DTD1, CDC25B,
ZBTB46, RLN2, DNAAF1, ALDH3B1, SDSL, DCAF4, QSOX2, RPLP1, POLA2, DHX38, FYB1, ANKRD13A, PKN1, ENDOU, MTERF2, CLBA1, SNPH, RAB35, CALY, NUDT12, LETMD1, BAIAP2L1, ATOSB, MYOCD, ZBTB8A,
ECM2, NFU1, RAB11B, TSPAN5, MARCHF2, ZFP82, MRPL40, NGDN, YES1, CCNT1, P2RX6, HINT3, RIDA, NIT1, THOP1, FGF18, GORAB, STMP1, DBNDD1, SRRM5, EIF3B, CDCA7L, NYAP1, MFSD11, TACO1,
USP36, NOTCH2NLA, H2BC3, KCTD14, EWSR1, CIAO1, DENND2B, TIGD1, TMSB10, SH3BGRL, CYP2F1, ATL2, ANKRD46, ZNF671, ATP11B, NCK1, TMEM138, GPT2, LTO1, TSPYL5, CBLL1, FAM124B, ATP6V0A2, PCDHA13, DAB1,
EXOC4, EIF3H, ZNF544, AP3D1, NDUFB1, GRIFIN, CA12, VPS11, ECHS1, IL1RAPL2, GNA12, FH, APLP2, TMEM267, MRPL22, CYP20A1, RUNX3, ADAMTS1, GALNTL5, METTL4, HAVCR1, ITGA11, ZNF551, LRRC32, CTBS,
HSBP1, DNAAF3, ZNHIT1, ANAPC2, KDM3A, TOP3A, EPB41L1, AKR7A2, VPS54, PLA2G12B, HNRNPH2, ZNF260, POLR2A, CTC1, VWDE, GALNT17, CMTR1, ALKBH7, RWDD2A, RTL10, JAG1, UQCR11, STING1, CMC4, BBX,
MAP1LC3B2, B3GALT6, CNNM4, ZNF117, GNS, APEX1, FZD5, LAMA3, NARS2, MAPK1, XPNPEP3, VDR, ALKAL2, PDILT, SUSD1, ZNF841, SELENON, POFUT1, MAK16, TNFRSF21, KDELR1, PAX3, IGF1R, POLR2M, GP9,
SCO1, CTBP1, NDUFB11, PSMA8, ZSWIM7, E2F2, APOO, HOXC12, MYO15B, PRRX2, ICE2, PSD, CARD19, AMOT, CCDC14, KCNH2, CAPNS1, AVL9, TAOK2, XPR1, GRIN1, ABCB8, NAA50, WFIKKN1, GNAZ

Transcription factor: MED1 (mediator complex subunit 1)
